Organism: Rattus norvegicus
Source: Gene Ontology annotations
Aspect: biological process
Evidence codes: IDA direct assay; IEA electronic annotation; IMP mutant phenotype; ISO sequence orthology

Genes annotated directly (3):
- Pde2a (phosphodiesterase 2A): involved in, IMP PMID:12107056
- Pde10a (phosphodiesterase 10A): involved in, IDA PMID:10583409; IEA
- Pde4a (phosphodiesterase 4A): involved in, IDA PMID:12810716; IEA; ISO

Genes annotated directly: involved in, IEA (5):
- Pde4b (phosphodiesterase 4B)
- Pde4c (phosphodiesterase 4C)
- Pde4d (phosphodiesterase 4D)
- Pde7a (phosphodiesterase 7A)
- Pde8b (phosphodiesterase 8B)

GO term: cAMP catabolic process
The chemical reactions and pathways resulting in the breakdown of the nucleotide cAMP (cyclic AMP, adenosine 3',5'-cyclophosphate).
Identifier: GO:0006198
Synonyms: 3',5' cAMP catabolic process; 3',5' cAMP catabolism; 3',5'-cAMP catabolic process; 3',5'-cAMP catabolism; adenosine 3',5'-cyclophosphate catabolic process; adenosine 3',5'-cyclophosphate catabolism
Parent terms: is a purine ribonucleotide catabolic process; is a cyclic nucleotide catabolic process; is a cAMP metabolic process
